GO term: tyrosine-tRNA ligase activity
Species: Aspergillus nidulans FGSC A4
Database: Gene Ontology annotations
Description: Catalysis of the reaction: L-tyrosine + ATP + tRNA(Tyr) = L-tyrosyl-tRNA(Tyr) + AMP + diphosphate + 2 H+.
Identifier: GO:0004831
Synonyms: tyrosyl-tRNA synthetase activity
Parent terms: is a aminoacyl-tRNA ligase activity
Aspect: molecular function
Evidence codes: IEA electronic annotation

Genes annotated directly (1):
- ANIA_00057 (tyrosine--tRNA ligase TYS1): enables, IEA
